# Calciphylaxis

Organism: Homo sapiens
Source: Enrichr library Rare Diseases AutoRIF Gene Lists
Set type: genes associated with a disease
Resource: https://amp.pharm.mssm.edu/geneshot/

Genes (70):
ABO, AHSG, AIF1, APC, BAD, BAX, BCR, BMP4, BOLL, BSN, CAD, CCL2, CD34, CEBPA, CERK, CRAT, CRP, CTNS, EGFR, ENPP1, FGF23, FRY, GAN, GCA, GLA,
GPI, HLA-B, HP, ID1, ID3, IL6, ITCH, KY, LAT, MAK, MAL, MALL, MARCO, MARK2, MCC, MGP, MSC, MSN, NSF, NT5E, PDGFB, POLE, POMC, PTH, PTH1R,
RAN, REN, RUNX2, SELENOK, SLK, SMS, SOST, SPP1, STS, TF, THBS1, TNF, TNFRSF11B, TNFSF11, TNN, TTPA, UBC, VDR, VEGFA, VKORC1
